Organism: Homo sapiens
Source: ChEA3 tissue library, hematopoietic
Content: genes co-expressed with the factor in samples of this tissue

Co-expressed genes (300):
RP11-358N4.5, RP11-529A4.9, F11, RP11-47G4.1, RP1-85D24.4, RP11-646E18.3, CTA-85E5.7, RP11-529P9.1, RP11-983C2.1, CTD-3020H12.3, PGBD4P2, RP11-424I3.1, UBTFL2, OR7E97P, HPRT1P3, MKRN6P, OR4D6, RP11-164A6.1, IL25, RHBDL2, PHB2P1, TRAV11, IFNL4P1, RP3-407E4.3, AC005176.3,
SNURFL, AL050303.11, IFNL3, CKBP1, SLCO1B1, FMO2, OR4A9P, PPP1R26P2, KDELR3, RP11-69H7.4, AC016908.1, SSU72L2, CTD-2144E22.11, CLEC4GP1, SNX33P1, MTND1P30, OR4Q3, RP11-339A11.1, MTATP6P17, OR11H5P, OR7E22P, FAM166AP6, RP5-1136G13.1, OOEP, RP11-510P12.1,
RIMS1, RP11-530I17.2, AC112229.6, RP11-640M9.4, RP11-91K8.4, RP1-69B13.2, SLC22A2, MAS1LP2, RP11-692E14.1, OR6Y1, CASP8, ZBTB46, RCC2P8, RP11-50I19.1, RP11-46D6.4, RP11-109E12.4, OR11H6, BMP6P1, H3P26, ACTN4P2, BNIP3P4, ZNF26, SPANXN5, KRT18P11, VN1R3,
MTCO1P54, RP11-768G3.1, WFDC5, POU5F2, GSTA5, PEX11A, GTF2H2B, RFX1, INHBC, CDC14C, AC130709.1, FOXD4L4, AKAP4, TRIM49D2, KRT32, USP12PX, IGFL3, RP11-68E19.1, IGBP1P4, RP11-713P14.1, MOG, AC002519.6, CTB-52I2.4, RP11-478B9.3, POLE2,
INTS6P1, RGS8, LARGE1, RAD9B, COMMD4, RP4-725K1.1, RP11-578F21.3, CTBP2P7, CTF2P, AC006326.3, TIAM1, GRID2IP, CETN1, C1DP3, NIFKP1, TRIM60, AC010980.2, NEO1, EIF3EP2, AL360294.1, CH507-210P18.3, MTND6P16, CCDC122, IFNL2, CTD-2619J13.1,
IHH, PATE4, SYNPR, SDHCP4, GSTA2, FXYD6P2, GTSE1, OR11I1P, AC008265.2, GTF2A1L, TRIM49, RP11-440D17.2, DHRS7, GTF2IP7, RP11-534P19.1, PRDM5, RP11-471B18.1, IMMTP1, KNG1, RP11-707G14.8, KLHDC4, SPRED3, MTND2P12, CTD-2114J12.1, H6PD,
DRD5P1, TEX38, RP11-1223D19.5, VN2R17P, ADGRE1, TIGD1, RP11-62H7.3, CCDC159, CA15P1, TOPORSLP, MAEL, RP11-529J17.1, ERICH5, CT476828.1, CT476828.10, CT476828.12, CT476828.13, CT476828.14, CT476828.16, CT476828.17, CT476828.18, CT476828.19, CT476828.2, CT476828.23, CT476828.24,
CT476828.25, CT476828.3, CT476828.4, CT476828.6, CT476828.9, RP11-272G22.1, RP11-93K22.7, AC006133.7, IGHVIII-67-2, RP11-166N6.3, VN1R92P, PRAMEF10, USP9YP27, CYCSP8, SPANXN3, CPXCR1, TUBB8P5, OR10J7P, OR2M7, PGAM1P9, CST11, ASCL3, SLC20A1P1, FSHB, RP11-56P9.8,
RAB28P3, DPP3P1, RP11-7G12.2, DUX4L8, EEF1A1P40, MTND4P31, SLC2A3P4, PNLIP, CA15P2, SOX3, VN1R34P, MTHFR, SSU72L4, LMAN1L, RP11-118M12.1, AQP12A, RP11-795A2.3, AC000095.9, RP13-26D14.2, RP11-597A11.4, RP11-305A4.5, OR4D10, FAM114A1, ADAM3B, OR11K2P,
RP11-730A19.5, CP, SLC39A3, TAS2R2, FAM166AP9, MBD3L4, AC133644.3, GPR137C, XRCC6P1, DUX4L9, TRBV25OR9-2, BRCA2, HMGN1P17, COMMD10, SLC9B1P3, OR7E24, WHAMMP2, BRIP1, LSM3P5, RP11-852E15.1, SLC22A7, C11orf16, RP11-1079K10.1, DUX4L20, DUX4L22,
DUX4L23, DUX4L24, OR1F2P, PABPC1P7, DUX4L25, DSG1, RP11-81M19.3, CH507-236L23.5, RP11-275N1.3, CLUHP5, CH507-9B2.9, H2AB3, HNRNPCP9, KLF2P1, AC007383.6, CFAP70, C2CD4D, EEF1A1P33, DBX2, CCL20, RP11-64D22.5, S1PR2, KCNG3, MTCYBP31, YBX1P5,
ZNF37BP, GPR37L1, GMPSP1, PLK5, C6, TIMM8AP1, TSPAN18, MBD3L3, MFSD6L, PPATP2, ALG1L1P, ORAI2, LHX9, HHAT, HNRNPDLP4, PCBP3, TRIM51DP, AQP12B, OR4U1P, RP11-809H16.3, OR52J1P, INSM2, IZUMO2, FAN1, OR10H3

Transcription factor: POU4F3 (POU class 4 homeobox 3)
